# Broad ischia

Organism: Homo sapiens
Source: Human Phenotype Ontology gene annotations

Increased width of the ischium, which forms the lower and back part of the hip bone.

Genes with this phenotype in their diseases (5):
- LIFR (LIF receptor subunit alpha): Stüve-Wiedemann syndrome 1 (OMIM:601559)
- ALG9 (ALG9 alpha-1,2-mannosyltransferase): ALG9-CDG (ORPHA:79328, occasional)
- COL11A1 (collagen type XI alpha 1 chain): fibrochondrogenesis 1 (OMIM:228520)
- TMEM53 (transmembrane protein 53): craniotubular dysplasia, Ikegawa type (OMIM:619727, 5/5)
- EXTL3 (exostosin like glycosyltransferase 3): Skeletal dysplasia-T-cell immunodeficiency-developmental delay syndrome (ORPHA:508533, occasional); immunoskeletal dysplasia with neurodevelopmental abnormalities (OMIM:617425, 1/1)

Identifier: HP:0100865
Parent terms: is a Abnormal ischium morphology
